Bladder Neoplasm
Homo sapiens, Harmonizome dataset DisGeNET Gene-Disease Associations

The presence of a neoplasm of the urinary bladder. (Human Phenotype Ontology, HP_0009725)

Link: https://www.disgenet.org/browser/0/1/0/C0005695
Set type: disease
Association: gene-disease associations curated from genetic association studies
Measurement: genetic association by data aggregation from genome-wide association and other genetic association studies

Genes (1792):
FLNA, LOXL4, STAT1, SOD2, BRCA2, APAF1, NOX1, BAP1, WNT6, GOLM1, TGFA, PLEKHM2, PLIN2, CFHR1, DAPK3, ENOX2, CPT1B, PROM1, APRT, EIF4G2, CCND1, TPM2, GAGE2C, SMUG1, PRPF31,
HCG22, MT3, AADAC, TFPI2, ACR, TNFRSF10C, EHMT2, APLN, DEDD, SSTR1, RGS20, LY6K, DLG1, S100A7, STAT3, ICAM1, HSPA2, COL10A1, FOXA2, KLF4, EGF, TNKS, RING1, MBD2, GREB1,
BCAR1, IL24, KRT9, LGALS3, RDH14, DICER1, AURKA, UHRF1, CCNB2, PSMD9, XIAP, TFAP2A, CCL18, KNG1, GLS2, ANKFY1, LURAP1, CDK2, CDKN1B, P3H4, CALHM1, LIG3, NR3C1, ADGRG6, IGFBP1,
LEPR, MMP14, SPRR2A, RAP2B, IFNW1, TEAD4, PNPLA2, CFLAR, EDIL3, RPP14, ANXA2, POU4F2, PSAT1, MAPK1, PLAU, EZH2, BST2, TUG1, YAP1, IL21, SLCO1B3, HAS1, IL4R, RIPK4, BIRC3,
NNMT, OPN1LW, JUNB, FGFRL1, GSTT1, BCL10, CCL21, RAB27A, SUV39H1, SMAD4, CEP128, GABPA, TLR4, AQP3, NECTIN4, GPX2, TP63, MSI2, NR4A2, DUSP1, EOMES, PTPN12, GADL1, NLRP2, BRCA1,
LGALS7, SERPINA1, KDM6B, PRKN, MET, TET1, CXCR4, CRK, HMOX1, UPK2, FERMT1, CEACAM1, JAG1, TWIST1, SELL, UCN, FASLG, ASPM, P2RY1, EFEMP1, ROBO1, CTCF, PDE4D, HOXB2, CIP2A,
LMX1A, TCF21, CDK15, TBL1XR1, CYP2A13, MMP8, GDF2, GOLPH3, MCL1, IFNAR2, DCX, AURKB, FASN, PYCARD, FGFR3, IPO11, RHEB, TP53, CREB1, RUNX3, GSTP1, ERCC5, IL1RN, EBI3, ZFP36L1,
FGFR2, HSD3B1, PAX8, XRCC1, SMARCA1, CFL1, NLRP4, PAN2, CTSD, PIK3CA, TRPV1, MNX1, CEBPB, MT1A, CCNB1, SSTR3, MAPK15, KLF5, RPL10, YY1, ACTA2, IKBKB, TMEFF2, ESR1, RARB,
POSTN, PIGU, MSH3, THBS1, NCOA1, ST6GAL1, GSTZ1, NXT1, BLACAT1, HOXC9, ATG12, MAP1LC3B, CTH, BSG, AKR1C3, RB1, RAB40B, IL10, DCN, PRDM2, HSD3B2, SQSTM1, RUVBL1, ARHGDIB, CHAF1A,
DLG5, HSPA1B, TOP2A, FERMT2, APOA1, CXCL12, EPHX1, VPS51, E2F1, DFFA, SLIT2, FAM107A, SREBF2, ROBO4, CDH13, RTRAF, MXD1, FGF13, HTRA1, SIRT6, NPLOC4, MMP1, TMED7-TICAM2, ITPR3, DDX31,
IL1A, POR, COX8A, PLK1, ANGPTL6, IL20, NOS3, APOBEC3B, DUSP2, FOSL1, TMEM129, HBB, TRIO, XBP1, LRP6, KAT7, KIF22, NFATC1, WSB1, GTF2H4, LIG1, POLB, NR4A1, LAPTM4B, VAMP2,
MAP2K2, CXCR2, ATM, KRT20, PFKFB3, AHR, G6PD, PCNA, JUN, AXL, YBX1, BIRC5, MPO, CD14, TUBB3, WNT16, KAT2B, CD82, GAGE4, METTL13, TBP, IGF2, PSIP1, MRPL41, CACNA1A,
KCNH2, RBX1, HERPUD1, UCK2, XRCC5, SRY, NOC2L, CRAT, IFIT5, MAP3K5, ATG5, E2F3, EPAS1, NELL1, CIB1, PRSS3, RASA1, CPS1, ALOX12, ASS1, KLF9, PTK2B, CDCA2, TAFAZZIN, NR1I3,
CXCL2, PIWIL2, EDNRB, SULT1A1, ARID1A, CDC6, SLC5A2, SOX4, TGFBR1, PAG1, DERL1, MMP23B, FGFR4, SOX7, HES1, ADH1C, NF2, RNF19A, S100A1, MUL1, GEMIN2, NQO1, SRA1, KRAS, PRKAA1,
WDR5, USP7, POTEF, LHPP, MIA, ETS1, RAPGEF3, PML, LGALS4, GJA1, PTX3, CCR2, SH3BP2, TRIM21, GLB1, ZDHHC11, MKI67, AKR1B10, TMEM40, HEPACAM, IL4, SSRP1, PPP5C, IL18, ALKBH1,
MSH6, ANKRD36B, PON1, TLR3, CCNE2, ISL1, JUP, CCL1, POLI, KDM6A, SATB1, CISH, IL18R1, SESN2, MELK, UBE2C, IGF1, USP22, DXO, IDO1, PRKCA, ITGA5, TCIM, RGS6, UBIAD1,
TYMP, MDC1, EEF1E1, CILK1, SLC11A1, ZNF154, PADI2, LCN2, KISS1, PSG2, IFNAR1, CD200, BGN, CGB3, MT1X, CYP1B1, IL17RB, ABCB10, PPARG, ACHE, NKX6-2, CD46, CHEK2, TRIM59, HNRNPF,
EYA4, LRPPRC, MYBL2, S100A4, PPIG, TM7SF2, MUC1, HTRA3, NHERF2, ALKBH8, CDKN1C, TIMP3, SNW1, PECAM1, STRN3, IER3, MTSS1, SMAD2, RARA, ENO2, MBTPS1, HIC1, COMMD3-BMI1, FLII, CDK6,
NMU, NUDT6, HNF1A, UBC, SYCE1L, PDCD10, MED30, EPHB2, SLC45A3, PLCL1, CFTR, FHIT, NOTCH2, TACC3, NEDD8, CEACAM3, RBBP8, SEMA4D, HIF1A, GLO1, ERBB4, AKR1A1, HMGN5, GEM, VASH1,
PAK5, SLURP1, HDAC8, PTK6, CCAR2, ANXA10, NTHL1, PKD2, IL13, TAGLN, CYP27A1, SMYD3, HSPA4, LIAT1, FSIP1, PPP1R2C, HDAC4, TBXAS1, PTGS2, SLC35F2, ANGPT2, PAEP, BCLAF1, SCAF11, ITGAV,
CALM3, CKAP4, IGF2BP1, DDR1, MUC5B, MARCHF8, NUP62, MAP3K7, SLC31A1, MAN1B1, NTN1, ST3GAL1, SH3BGRL3, CCL2, CDCP1, PSMD12, FBLN5, PI15, GADD45A, FOXG1, ULK1, MLXIP, LAPTM5, PTGIS, ATP5F1D,
SIGLEC1, ACSS2, TEF, NUPR1, ESM1, LCN1, RAB11A, NFKB2, MGAT5, TNF, IGFBP3, MAPK3, SOX11, CFAP45, FOXJ1, MTOR, GEMIN4, ANXA1, THBD, HSPA14, SMC1A, SKA1, EIF4EBP1, IGF1R, DHCR24,
ANGPT1, SLC22A3, ZBTB2, CSMD1, ILF3, BUB3, STX1A, CD27, FOXP3, TGFB3, PNP, XAF1, NUDT1, EIF3D, DNM2, CENPO, BUB1, GSTM1, ILK, GSTM2, WNT3A, CLCA4, GNL3, SLC30A1, ANXA2R,
NME1-NME2, PGF, PGAM1, TBL2, ITGAM, ABCC3, NRP1, EFNA1, HLA-DOA, EFNB2, VGF, KDM2A, MT-CO2, PCDH17, SDS, CBLL2, MBD4, SFN, THBS2, PTCH1, NANOG, ALCAM, CXCL5, AXIN2, MACROH2A1,
IL23R, PRKACG, AFF4, HSPE1, UBE2N, BUB1B, ATF3, LTB, RAPGEF4, NUDT21, USP21, CALCR, SERPINB5, COMT, MTR, GADD45G, FEZ1, PHLPP2, XRCC2, CCNJ, FANCA, RNH1, DCTN6, DCK, CENPM,
SFRP4, FSD1, RALGPS2, HOXA9, TFAP2C, CCL22, TBC1D9, EPHB4, E2F4, AVP, IL17RC, IRS1, MAPK14, TBX2, HGF, TAGLN2, AKR1C4, SOCS6, AKT2, PHF14, TJP1, LAMA2, TTL, CYP2B6, DAP,
CBX5, TYRO3, SDC1, STAG1, COL4A1, PIK3C3, HSP90B1, HPR, LRIG1, ING2, ZNF189, KCNJ11, GTF2H1, MAGEA9, TNFRSF9, TRIM13, ING4, RIT1, CST3, CWC27, CXADR, PDK1, APLF, SLC2A1, SMPD1,
LDHB, OR8S1, NR1H2, AKT1, EPHA2, ALB, ATG2B, UTY, SIRT1, LIN28A, IBSP, GLS, PSMB2, RUNX2, RTKN2, MMP10, MARCKSL1, APC, PA2G4, ERH, MAD1L1, PDK4, HP, VCAN, BBC3,
NFE2L2, GLI2, DKK3, PTMA, S100A16, PFN1, FANCF, RARRES1, FGF9, KLHL1, SPINK1, UNC5B, BAMBI, CYP2A6, NBN, LASP1, CD40LG, BPTF, SOCS3, HSPB3, BRINP1, GNRHR, ERAP2, SOAT1, GAGE1,
GAPDH, UVRAG, VTCN1, ANKRD52, DNMT3A, GDE1, CEACAM5, NEBL, MTA2, NET1, BMI1, ITGB3, ADH1B, TAL1, GAGE5, TNFSF10, ZGPAT, PMF1, CRISP2, CGA, SPN, MSH2, KLK5, SGSM3, PRKAB1,
HSDL2, MYCN, RFC1, CSF3R, RAB38, TEK, PITX2, ITCH, ABCB6, HSPA1A, EDNRA, PEG10, VEGFB, KDM4A, FPR1, MIF, PRMT5, SERPINE1, AOC1, ERCC4, IL17F, ARID1B, TRIM24, MAPK9, NQO2,
GCG, CREBBP, KIR3DL1, FABP4, SOX18, MMP3, HNMT, TP73, SOX10, PDGFRA, MCPH1, RALGPS1, TRPM2, CENPU, DCTN4, DBH, SLC16A10, GPRC5A, PIK3CB, GSTM3, IGF2R, CDK16, CCN3, ACTN1, SPAG9,
WNT5A, GPER1, URGCP, B4GALT3, HIPK2, NAT2, RASSF6, DNA2, HYAL1, SEMA6A, GLIPR1, GAGE2B, AHSA1, PROS1, PTBP1, CD9, AKR1C1, SHMT1, UBE2K, HTN3, SLCO6A1, GZMA, WNT1, UBD, GGH,
DEFB4A, CBLIF, MT-CO1, FGF1, SOD1, CYP4B1, RBP1, GABRQ, NT5E, KDR, HSP90AA1, GSN, TLR7, LUM, KLRB1, DMBT1, LPAR6, ALOX15, CXCL8, PLOD2, FUT4, MTHFR, PAX6, ZNRD2, PRSS55,
CD40, NR5A1, CD24, COL1A2, TM4SF1, TNFRSF10B, KMT2D, DHFR, NME2, RHOA, PLAUR, P3H2, XYLT2, RGS2, IFNE, ACTB, CSF2, SOX2, ETS2, KIFC1, NFIX, DGCR8, ANG, NNT, STAB1,
DEFB4B, ESR2, AK4, NUAK1, METTL3, STIP1, BCL2, TFRC, CETN3, IFNA1, ECM1, AOX1, ABCB1, CDKAL1, ZNF654, MTARC1, TERF2, SPP1, TRAF6, CASR, HOXB5, VCL, SEA, WTAP, TLX3,
DPP4, TEX19, ESCO1, MTNR1B, PDC, ZEB1, VANGL1, MT2A, ROCK2, KRT14, SUB1, PRRC2C, HDAC2, FOXA1, TEAD1, CHGA, TSC1, MMRN1, CLPTM1L, HNRNPA2B1, EDN1, MFAP1, BMP4, FBXW8, HNRNPD,
DCDC2, PRIMA1, SLC39A11, ERBB3, FBXW4, FGFR1, KIF15, ARPC4-TTLL3, OTX1, LAMC2, SOX9, HLA-F, PPP3CC, KCNN3, CLASP2, STK32C, SST, IAPP, KRT19, RNF8, BLCAP, CMA1, FOXO1, PPP2CB, DEK,
PSCA, SELENOF, KRT5, NUCB2, MCM2, PIK3CG, CD47, HMGA1, SOX30, PDCD1, MFN2, TPH1, FOLH1, PKP2, NHS, MUC4, TIMP2, SCAP, SHH, HPSE2, CDH1, PPM1A, SERPINF1, COL6A3, SPARC,
KLK13, MMP7, CEACAM7, PGRMC1, CEP55, FANCC, CYP2E1, KDM2B, KHDRBS1, EGFR, NOS1, CD81, BTG2, MMP16, PAK1, CASP3, ESPL1, PCBP2, MAD2L1, CHRM3, AMFR, MLH1, ZEB2, B4GALT1, CUL4B,
TGFBR2, EIF3B, SLC39A2, RASAL2, FSCN1, LINGO2, ALKBH2, CCNH, KRIT1, EN2, SRC, SFRP2, DKK1, CHD5, KL, CTNNA1, SPZ1, PCDH8, FOSB, BAG3, MYDGF, ITPR1, XRCC4, ATAD1, AIMP2,
AGO2, IL5, IL31, SPHKAP, ITGB1, CTSS, GPNMB, PODXL, PKM, COL11A2, TXNIP, ATG7, MAP2K7, ERCC2, CD274, NRAS, NRG4, PCMT1, SOX1, DBN1, PDLIM2, RPS6KB1, PPP2R2A, CKS2, RALA,
ERCC6, ATF2, CD163, MAS1, HLA-DRB4, FSD1L, FN1, MERTK, MMP2, RECK, LZTS1, CYP19A1, HMGA2, ARPC4, ALPP, IQGAP3, PSMD1, PDLIM5, STS, FRS2, PHB1, YJEFN3, RELB, MLH3, ELF3,
LGALS1, KIDINS220, ABCC2, MSR1, RXRA, PRTN3, GATA4, IL17B, S1PR1, NOS2, TICAM2, ADAM15, DRG1, YWHAZ, VEGFA, ZAR1, UGT1A6, CASP9, TPPP, HPSE, DAPK1, HSPD1, H1-0, AQP4, VTA1,
GUSB, RAD23B, MRC1, FBLN1, SLC38A3, ISYNA1, SMC1B, IQGAP1, CLDN4, TIMP1, ZNF224, GSK3B, KRT6B, GNAS, CLIC3, BRD4, CREB3L1, CHEK1, MYLK, CTLA4, FOXO4, RALGAPA2, RAB27B, SARDH, PABPC1,
SRI, LETM1, PIK3R1, CDK7, MED19, HOXB13, ZBTB38, JUND, TMSB10, RUNX1, INSR, RACGAP1, NUMA1, NAAA, CD68, MDM2, BRMS1, IL2, GSTA1, DHRS9, PON2, USP28, DOC2A, CTNNB1, RWDD4,
ADAM10, PXN, MYLIP, IL17D, IL6, CRYZ, SLC6A2, POLDIP2, EIF3E, CAT, SLC35A2, ARMC8, KMT2A, NPM1, IFNA2, CD44, MTDH, EXO1, ID4, MVP, LTBR, WDR62, BCL2L1, FANCD2, SLC14A1,
DLL4, FOXR2, MTRR, AGT, CCND2, ACTN4, CHD6, ETV4, SART3, RHOBTB2, ADORA2A, HMMR, HTATIP2, PBK, PLEKHF1, AR, SLPI, IL17RA, IGFBP5, ZMYND10, MAP6, UGT2B7, ELAVL3, CDKN2B, HRAS,
PGM5, TRIP13, CD34, NOTCH1, FOS, OXA1L, TACSTD2, NTNG2, SLC34A2, RRM2, TERT, BCL6, TGFBI, UGT1A9, TUSC1, VAX1, CCNE1, BCL2A1, CYP3A4, AXIN1, H2AX, CHGB, RGS4, LTA, MRPL28,
BDNF, CDC42EP3, GPR137, SP4, VHL, EIF5A2, ZNF217, DLK1, NDUFA13, MCM5, DSG3, BLNK, FLT1, STK11, TLR2, MAPK8, IFNL2, RALBP1, GDF9, NID2, TMED7, PCDH10, RELA, SNRNP70, HOXA13,
NGFR, ASAP1, UBE2T, CYP27B1, NRG1, CIB2, GGCT, AKR1C2, SFRP5, PENK, PDCD6, APP, LOX, ENO1, LPXN, NECTIN2, APOBEC3A, MMP9, NCOA3, APOA4, TESC, PRKD1, TNFRSF10A, EBP, S100B,
BMP10, OSMR, DAB2, VIP, SPG7, STRN, EP300, KIF20B, ID1, CTTN, ETFA, TLN1, GDF15, RAD51, ATR, KDM5B, SETD6, MUC7, BAX, PLXNA1, PLCE1, MARCHF1, RALB, TRPM7, DCC,
SUZ12, DEPDC1, PIK3CD, UMPS, SPAM1, CIRBP, JAK1, ELK1, SNAI1, CDC25C, SIRT2, ALDH1A1, IL23A, SDHB, VWA3A, PARP1, HS3ST3B1, MAP2K1, ALKBH3, GRN, COL3A1, SART1, PBRM1, GAGE2A, MRE11,
SP3, NAT1, ARHGAP24, MCTS1, FKBP4, TFDP1, SHBG, CDC20, PPARD, SFRP1, PPARA, UPK1B, ROCK1, CD80, ABO, UNC5C, ARL6IP5, PDCD4, RBM5, WLS, PBOV1, GNRH1, CDK4, ESRRA, CUX1,
VDR, CDK9, DIO3, LAMTOR2, UPK1A, IGSF21, GLI1, TGFB1, CCNA2, SLC2A3, TLR10, ITGA6, RREB1, KPNA2, TBPL1, PDPN, SLC7A11, TLR9, COL13A1, NAIP, CUL3, MTUS1, BCAM, PCYT1A, SLC16A1,
PRKDC, CARD10, HIC2, PGR, ZKSCAN1, VIM, IL6ST, TMPRSS6, MDK, CSF3, HSPB2, CYP1A1, EBAG9, ADAMTS1, ITGA3, JARID2, ACVR1B, CBS, PRDX2, MXI1, MMP13, AGTR1, MYD88, GJB2, SPHK1,
MDM4, SLC12A9, IL10RA, PCDH7, CCR8, ANXA3, INPP4A, TINCR, OGG1, AGR2, NAMPT, MGMT, COL5A2, FZD4, XPC, CCR5, CERS2, ITGAL, ATP7B, COP1, CYP1A2, MED15, KLK2, TBK1, CYP2C19,
RAB14, BCAN, KMT2B, ZNF35, NDRG2, SENP2, BIRC7, TPX2, COL18A1, DNMT3B, SP1, MED1, PTGS1, CCND3, LYPD4, CFL2, RAB25, BRAF, PDRG1, LGALS7B, BLM, SLC12A3, UPK3A, TGFB2, GPT,
XPO1, SORD, TLK1, GRB2, DMRTA1, SCO2, LEP, DAB2IP, HPGDS, ABCC1, PLOD1, CAV1, KIF3A, KRT7, POU5F1, ING1, F3, ELAVL2, DNER, MMP11, SCD, NEDD4, IL22, ZSCAN12, WNT7A,
IL17A, SMPDL3A, MCAT, WASF3, HK1, VEGFC, SIRT7, RSPH9, ALOX5, IL27, SLC26A6, CCDC34, CLU, LRAT, RENBP, USP13, TP53INP2, MYNN, CALM1, SLC38A6, PTK2, SRSF9, DDX39A, LOXL1, PRKAA2,
CCK, WWOX, ST6GALNAC1, GSTK1, MFGE8, S100A11, ALPI, HOXA10, MT-CYB, PLG, SYT1, ING5, ROS1, PAX2, HRH1, EGR1, PKP3, TRIM29, PEMT, JAK2, HNF4G, UGT1A7, MYL12A, PFKFB4, CEBPA,
TTK, FGF2, ATIC, FAS, CXCL10, MLLT11, RPE65, DNMT1, MUTYH, LAG3, SKP2, IFNG, LIN9, RMC1, FOXO3, CAMKMT, GTSE1, KRT16, HLA-DPB1, DDX20, CDKN1A, TYMS, CD164, CCR4, KMT2C,
TRAP, PLAG1, MAPKAPK2, ASXL2, RSPO3, FHL1, ACP3, GSTO1, CD86, IFNA13, ERCC1, KEAP1, ZBTB7A, BECN1, HSPA5, CHPT1, GSTO2, DHDDS, HOXA1, MAP3K14, MYCL, OPCML, HLA-G, ROMO1, HNRNPDL,
MST1R, AGL, CAMP, MAT1A, CXCL1, TBX3, UNC5A, SGK2, FOXP1, MAGEA3, MMP12, LARP6, TIMM8A, BRD2, CIZ1, EIF4E, SEC11A, NCOR1, TGFBR3, LIN28B, HOXD10, NFKB1, S100A6, PINX1, PTEN,
CTSC, CD74, CDKN2A, ETV5, LIMK1, OBP2A, TOP3A, PIEZO2, NTRK1, TSGA10, FYN, PPP1CA, SMAD3, LIMK2, ARR3, GLI3, HMGB1, THOP1, PPM1D, IL5RA, SF3B6, PAX5, UTS2R, MT1E, KIF5A,
CCDC6, ANXA5, INTS2, AGPAT4, HLA-DMA, KIF20A, NR3C2, CADM1, S100A9, MAGT1, APEX1, DCLK1, CCNA1, ATN1, TLNRD1, NME1, RAD21, MIB1, HAVCR2, DROSHA, CDC42, PRF1, GNB4, ERBB2, FOXM1,
DUOX2, CTNNA2, SLC12A7, HDGF, CCN2, CASP8, PDGFRB, XRCC3, WIF1, PLK2, ALDH2, NRBP1, PRKAR1A, RASSF1, GATA3, CMTM8, TNFRSF14, GPX1, SLC19A1, CALR, NR1I2, SNCG, S100A8, ITIH5, RAB1A,
TOP1, ADM, OIP5, MAP4, REN, SCIN, SNAP25, NUAK2, MEX3C, PTTG1, UMOD, GPR87, PMF1-BGLAP, PVR, S1PR3, RRM1, MAP3K8, FOXQ1, KLK3, ITPR2, IFI27, TP53I3, WNK1, HNRNPL, HSPB1,
GPAA1, BCL2L12, CYP2D6, HDAC6, CRKL, INPP5K, TRPV2, FEZF2, CDK2AP2, NCSTN, SLCO2B1, TCF7L2, PPM1B, HAS2, INPP4B, CA9, CCL28, XPA, HDAC9, LCP2, DMTF1, LTB4R2, SEMG1, TTLL1, IL15,
MTHFD1L, MYC, KLF8, RASSF7, HJURP, MCM7, SLCO1B1, EPCAM, IL25, AGFG1, ECHDC1, ACKR3, RAB36, ANPEP, AICDA, HNRNPK, SULT2A1, IL1B, NCAN, AS3MT, MAPK7, GRAP2, NRSN1, HLA-A, GRM4,
NPEPPS, SOCS1, PSEN1, PCBP4, PTP4A3, SLC26A8, DLGAP5, TCP1, TPP1, GORASP1, FGF3, NDRG1, IRF1, IFNB1, POLD1, AGTR2, ACSS1, SFXN1, PIEZO1, CDH2, CYP3A5, CD276, ISG15, FGF4, DAPK2,
NAT10, AOC2, CCL17, IGFBP2, TMX1, MEIS2, SNAI2, ABCG2, STAG2, XRCC6, PDIA6, CALM2, GAS1, HMGB3, AZIN2, LDHA, CNTN2
